# PMC8065135-41467 2021 22068 MOESM6 ESM.xlsx-E MYOG Binding In downreg-Unnamed 1 MYOG

Organism: Homo sapiens
Source: Enrichr library Rummagene transcription factors
Set type: gene sets mined from supplementary tables of open-access papers
Resource: https://rummagene.com/

Genes (1100):
MT1X, MYO10, ZCCHC24, HEYL, NPNT, INTS12, OBSL1, UXT, RAD23B, TXLNB, ARHGEF18, SPATA2, RASA4, ZEB2, SLC25A16, CASTOR3P, MFN1, CDK16, VCAN, BCAR1, KIF5B, NCKAP5L, MLLT11, ZNF142, POLR2D,
GPRC5B, OR51G2, NUAK1, LIMD2, TERF2IP, PLEKHG2, PMEPA1, SHISA2, TSPAN31, ATP1A2, RCAN3, PPP6R2, MAST2, MYCLP1, RELL1, TCEA3, TSPAN14, FOXO1, TMEM26, GTF2H3, CNOT12, HMCN1, PDGFB, PUM1, MRPS17,
MEN1, MLLT1, CAPN6, CCDC6, PTPN13, TEAD3, G0S2, SLC4A3, DUS1L, ZNF281, SLC6A9, INHBA, OGFR, CCDC85A, HSD11B2, MTMR9, FRAS1, TMEM156, PGBD5, SOX8, TMEM119, CELF2, PHLDA3, PRR16, LAMA2,
COA3, RBM18, TMEM109, MRPL4, ITGB6, LHX8, LRP3, OLFML2B, GOSR2, NOMO1, RRBP1, ATP6V0C, PER2, MRC2, AKAP13, DUSP7, TNNC1, MARCHF1, TMEM178A, NES, ARHGEF6, ITPK1, CXCL12, CFL2, ACTA2,
NCLN, NOL9, CCDC3, MRTFA, NAALADL2, FOXK1, AGPAT5, TCF4, ARHGEF9, NOMO3, CASTOR2, XIRP1, SRPK3, PHLDA2, ATG101, CAPZB, SMPX, SGCA, ASCC2, SGTA, LMO7, MYDGF, ATP6V0A1, LMOD3, SIN3B,
NRG1, SEMA3C, AFF2, PPME1, BPNT2, USO1, FAM219A, MAU2, CNP, RNF122, VSTM4, STK40, SYNPO2, LAMTOR3, ECE1, DBNL, PDZRN3, AAK1, B3GNT9, NECTIN3, RHOA, TNC, TPST2, ARCN1, VCAM1,
WRNIP1, CHSY3, MYL1, LSS, UBTD2, PCNX3, TOM1L2, TMEM39A, MARCKS, SORBS2, HIVEP3, COA4, CDC42EP1, DLL1, PRRT4, VASH2, TMTC1, STK11, MYBPH, MKX, RPAIN, KLHDC3, GAREM1, CLDN5, ZNF618,
ECM2, ZNF608, RBFOX1, JUP, VAMP7, MED24, FAT3, TMEM169, DUSP4, FBXL12, CAP2, CAV3, BLTP2, SH3GL1, RAPGEF1, SRGAP1, NFAT5, RPS6KB2, TEX2, MARCHF8, EFHD1, PDGFRB, SCYL1, FRMPD1, MICU1,
JPT1, VCF1, CYYR1, PCDHGC3, HJV, TSPAN9, FSCN1, GXYLT2, SMC5, RASSF4, PNOC, FZD2, MYCL, E2F4, RNF43, MEF2D, BICD2, CCNY, PLXDC1, FURIN, RER1, SLCO4C1, ZER1, UBE2Q1, NR2F1,
SCO1, MDC1, PAH, RCE1, VKORC1L1, MYPN, GGTLC2, CDH8, KCNH1, COX15, RASA4B, FNDC3B, ARF4, PRKAG3, CBLB, SEC31A, KCTD2, ELMO2, EFNB2, BTBD2, IMPDH1, SLC12A2, RPF2, NF2, NCAM1,
DDOST, MED29, SULF1, CDR2L, ZXDC, SLC9A8, PEX26, SPTBN1, BCL7C, RHOBTB1, ZNF358, TTPAL, DEFB103B, ARB2A, TBC1D16, TP53INP2, LRRFIP1, RTL8B, TCP11L1, RUSC2, INTS9, ARHGAP28, SREBF2, YRDC, AGO3,
SIDT2, CDKN1C, PCBP4, KIFAP3, ARSJ, MED8, HEY1, ACACA, TMEM43, NTN4, TMEM175, BABAM1, FJX1, RIN2, OLFML2A, BCR, TCF3, FILIP1, TNNT1, ALPK3, WIZ, SCD, SLC40A1, FAM114A1, RBBP4,
MEF2C, TP53I11, HSPB8, KCNE5, GBA2, NRN1, TJP1, ACTC1, CASZ1, SYNE3, DCAF4, TRPC4, CDIP1, PKDCC, BRD4, POPDC1, KRTAP1-1, PPP6R1, NUAK2, MYH1, CLPP, TMEM45A, ANKRD13C, SCARB2, LAPTM4B,
PPP1R12B, PRB4, ARPP19, SLC7A1, PXMP4, STARD3, ITGAV, ARMCX3, FBXO31, DEFB106A, AKAP6, CTAGE4, IGFBP5, GDI1, STX12, SPATS2L, SH2B2, EMC10, SGPL1, UTS2R, ADPGK, HYCC1, IL20RA, PRSS23, UBE2E2,
P3H2, MYL4, PIK3R2, HTRA3, SHISA4, PAMR1, PITX1, CACNB1, CD99L2, LMCD1, PRKY, FASN, IDH2, ZBTB18, RTL8A, UBFD1, KLHL31, EDIL3, PDGFRA, NID2, OLFM2, TTYH3, HDAC5, PRRX1, SIPA1L2,
CDH11, ERBB3, PCDH19, PAPPA, IQCF1, RHOB, PCGF3, ATP2A1, PHF20L1, MAL, FKBP14, LPAR4, SLC16A2, KAT6A, ATP6V0E2, MAPKAPK2, CHRNG, PCDHB14, UHMK1, COMMD7, FOXK2, KDELR2, DYRK2, GNE, TNNT2,
PLPPR2, KIF13B, KRTAP1-4, ARHGAP1, ATP8B2, FAT1, RAB1C, RAP2C, ACBD3, SNTB1, YLPM1, MEX3D, CSRP1, TMEM94, GATAD2A, PRICKLE1, F13A1, HELZ, DCAF4L1, MCOLN1, KRTAP1-5, EPB41L3, TGFB3, DAZAP1, B3GALT2,
NCOR2, CYRIB, FGF7, CAMK2D, SNX29, GADD45G, KANK1, CEMIP, P4HA2, ZBTB47, IQSEC1, MT2A, GGTLC3, SYT1, TSC22D2, TSPAN18, DACT1, CASKIN2, CCNK, ACVR2A, PIK3C2B, PPP1R12C, KIT, SGCB, ITGA4,
CBX6, USF3, ZNF106, ATP6V0D1, BRF1, SLC1A4, CD200, PPP2R5B, SDC2, CKB, IL7R, CASTOR1, CRYAB, KIF2A, HSPB1, PACS2, KLF5, SLC41A1, TTN, PDXK, TNS1, COL12A1, H6PD, KLF11, SUGCT,
BIN1, YTHDF3, SEMA6A, COL1A2, COG6, DNAJB5, CKAP4, BEAN1, HOMER1, GAB2, RPIA, NARF, RIPOR2, RGMB, SHD, MDK, TNNI1, DNAJC16, ATP2A3, INS, PLPP1, ITGA11, PRRC2A, FAM234A, SNX18,
LRCH3, TMEM47, RITA1, SPRY1, CSNK1G2, GAREM2, FRY, UCP2, SMURF1, THAP4, CALHM5, FBN1, MSRB3, PI4K2A, RNF11, INSIG1, CTAGE6, TEAD2, INPPL1, TMSB10, EPM2AIP1, EXOSC6, LSM12, TCAIM, INPP4B,
SBDS, QKI, INTS1, GYS1, PSMD11, MYOCD, RFTN2, TPM2, SPPL2A, KPNA4, TSPAN33, OCA2, MRAS, SIX2, LMAN2, LDB3, PMM2, IGFBPL1, CLCN3, GAB4, CTAGE8, CNDP2, KCNJ2, PVR, PLPP3,
ZDBF2, PRKX, RYR1, MCMDC2, GALNT2, SYNPO2L, ITGA6, POLR3H, PLEKHA1, SOX4, MAZ, LBH, SFRP5, ZNF668, GUCY1B1, HACD1, CAMP, WDR5B, LRRC8B, SLC4A4, SH2B3, NOP10, PRB2, MSX2, SHISA6,
ELAVL2, APEX1, MED26, SNX29P2, FAM222B, RPL17, THBS2, HEATR5A, DSTN, NOTCH3, FAM168B, ACTA1, ARHGAP6, TUG1, ADRA2A, LRP12, CCN2, MACF1, SYNPO, SOX11, SETD7, WDTC1, RASSF2, CDC50A, SYTL2,
FAM78A, PARD3B, PRKAR2A, WBP1L, MAP3K5, ARHGEF7, PTGES3L-AARSD1, CCDC32, FEM1A, SLC25A34, RAB5A, TM2D1, MSL1, POMK, PPP1CA, WDR5, FITM1, FNDC5, TBC1D24, VPS4A, VCL, PLEKHA6, PRR14L, NREP, SETD5,
SLC7A5, NEXN, CSRNP2, MYH2, CALD1, PTGER2, ZNF423, LRRN1, USP2, ZC3H18, DZIP1, ADGRG1, TAMALIN, ADCY9, CYTH3, TRIM8, COPS7A, CTAGE15, GTF2B, ALDH1B1, TNNT3, ARHGAP23, COG2, FTO, FGD4,
MEF2A, GUCD1, SLC30A6, CAVIN4, CNTN3, MCRS1, TENM3, RBM20, MAPRE3, DEFB103A, PLXND1, ATOH8, MMGT1, DEFB106B, EHD2, TF, ARPP21, MYOM3, HSPB3, KCTD10, MRFAP1L1, PALM, ZNF532, HOXA1, TTLL11,
CHAMP1, HIBADH, HECTD4, GTF3C1, SYPL2, SKIL, MPRIP, MTF1, AVL9, PRMT6, THSD1, PLIN3, ABHD8, ZZEF1, IRS1, SCAMP2, MAF, NPTN, ESYT1, PARP16, ARHGDIA, HSBP1, THBS3, PGM5, FRK,
OGDH, SIM1, SIRT2, FOXO6, TCF12, STK38L, SCAP, PPP1R3C, CYB5B, WWTR1, CARNS1, STARD3NL, GOPC, PIGS, MFAP3, COMMD6, DCN, JUND, ZNF18, SELENON, GMFB, CCNB1IP1, DMD, RNF217, GPC1,
NAA60, DR1, ATXN7L2, INF2, KIF3B, VRK3, BTBD9, COL8A1, ARF3, ADPRM, MICAL1, ASB8, NPY1R, MTCL1, ELOA, MYH3, FAM171A2, HECTD3, SCN4A, JAG1, PURB, CTDSP2, TNIP1, CCDC124, GLIS3,
TEP1, ATP10D, GGT1, LYN, CCN4, RAPSN, PTGFRN, RNPEPL1, FABP3, ACTN2, POFUT1, CYB5R1, ATXN1, RBM24, MYL11, KREMEN1, GMPPA, INTS15, GIPC1, SDHAF4, MED22, SEC61G, ARHGEF17, DRD1, ARHGAP31,
MAVS, PPP2R1A, AP1B1, PLEKHM2, SEMA6B, RBM27, COL5A3, JAG2, KIAA1191, STK39, HIP1R, HDDC2, PHF21A, ARHGAP42, TRAK1, CEACAM19, CUEDC1, MMAB, TSC22D3, CHFR, CETN2, PITX2, FGF1, RAD54L2, CTAGE9,
CIAO2B, TPD52L1, TBC1D2B, LONRF1, ZNF25, NEB, JPH2, TRPC4AP, UBE2I, PTPRQ, ECH1, DENND2B, FBLIM1, PDE1C, ACSL1, CRTC2, STRN3, UNC45B, LIMCH1, TRAF3, RAB1B, RALBP1, CACNG4, KIAA1549, RRP1B,
MLXIP, ABI3BP, TNK2, COL11A1, CASP2, RNF181, CCDC141, PDIA5, MR1, KIAA1755, ACO2, CACNA1S, TCAF1, KRTAP1-3, CRKL, CLSTN2, MYO1C, RIOK3, EIF4G3, PREPL, JAM3, MYMK, CREBBP, PAQR5, COL5A1,
EPDR1, CEP170B, CASQ2, PTPN21, ADAMTS7, HMBOX1, MCU, URM1, SRPX2, PRKD1, BCAT1, AARSD1, DNAJC12, P3H1, TBC1D17, NACA, EIF3F, DBNDD2, DUSP19, MAP1B, SERPINH1, SPTLC2, PRRC2B, RNF44, PRB3,
HIP1, BAG2, TMEM117, ARNT2, LPAR1, MRFAP1, MARK4, HES1, DMPK, CMTM3, ARRDC4, PARL, RTN2, TEAD4, LGR4, HDAC9, DZIP3, GGT3P, GRINA, MIA2, R3HDM2, TERF1, CIRBP, DNAJC30, PLCB1,
HES6, BCAM, ATP1B1, PRB1, DNAJB2, UBQLN1, PRRC1, STAC3, SCUBE3, MPV17L2, ADAMTS15, PDLIM1, HTT, LPCAT4, RTL8C, WNT5A, DCAF4L2, RBM15B, BFSP2, SKP2, CACNA2D1, TNRC18, SEH1L, MYL9, USP53,
TSEN34, EMC6, GAL3ST4, AP3M1, GSN, PLD3, ATAD2B, SORBS1, HGF, KLHL41, PANX1, UNCX, SMYD1, TNFRSF21, CTNND1, PRH2, SEMA6C, PCDH18, MAP1A, ACVR1B, PDLIM4, TAF9B, TMEM263, JAM2, CTAGE1,
SMARCC2, LMBR1, ABLIM1, ATG4A, GASK1B, TPPP3, FSTL3, SLC5A12, REEP1, NUMBL, POSTN, IFT43, PDE3A, TUBB6, PWWP3B, TACC2, SRF, IGF1R, CMTM6, MICALL1, TRAF4, CDC42BPB, PPARD, PAFAH2, SBF1,
GPR153, PPP1R18, MTSS2, AFAP1, FHL3, ACLY, PCDH7, BDNF, R3HDM4, NONO, CASS4, IL1R1, PLEKHJ1, MYH8, DAG1, ALDH1L1, RIOK2, TSPAN15, C2CD3, SNAP23, BCL2L11, PRH1, KATNB1, CDC42EP2, SLC35D3,
GGT2P, SYDE1, FYN, ENOX1, DSEL, ADAMTS14, GGTLC1, PDLIM5, KDM4A, ATOSB, ALDH1A1, LEPR, LRFN4, MYOG, CAP1, NOMO2, LARS2, TMEM127, TBC1D10A, VGLL2, CDK5R1, MYOZ2, KLF12, XBP1, NFKB1,
TOX3, CRIP2, DCLK1, B3GALT6, FERMT2, COBL, PLA2R1, SDC3, RALY, LRRC1, FLVCR2, MYADM, S1PR2, KMT2D, PHLDB1, VARS1, COL3A1, STRADB, SC5D, TOMM5, CAPN15, MAGED1, ID3, SGCD, MOB1B,
RTN4, GPC4, ZDHHC8, SMG7, MARCKSL1, RRAS, ZDHHC5, FBLN7, ATF6B, COPG1, TULP4, LDHB, STAM, NICN1, NACC1, FHL1, FLNC, COG7, LPP, LDLRAD3, PDLIM7, GLYR1, DUSP8, VPS39, FNBP1,
ST8SIA2, NEU4, NPR3, KLHL30, CHD3, PHLPP2, ITGB1BP2, MLEC, DDA1, GIT1, NDST1, KCNB1, ERCC2, ROR1, NCOA1, CALM1, HCN2, EIF4EBP2, TSPYL4, AHR, SELENOW, PKNOX2, PHLDB2, RNF40, WIPF3

Study: PMC8065135
